Kinase: MAPK15 (mitogen-activated protein kinase 15)
Species: Homo sapiens
Database: KEA3, mentha library
Content: binding partners from mentha

Interacting proteins (21):
CACNA1H EGFR RBM14 ESYT2 CDK2 MAP1LC3B PIGR PCNA LTF CCT3 GABARAP HSP90AA1 CCT6B NAMPT HSP90AB1 GABARAPL1 CLIC3 WDR81 MAPK12 CCT2 B2M
